Organism: Homo sapiens
Source: Rat Genome Database disease ontology annotations
Evidence codes: EXP inferred from experiment

Genes annotated directly (1):
- UGT1A1 (UDP glucuronosyltransferase family 1 member A1): EXP from CTD PMID:20194756

Disease: kernicterus
A brain disease that is characterized by hyperbilirubinemia-induced brain dysfunction.
Identifier: DOID:2382
Synonyms: bilirubin encephalopathies; bilirubin encephalopathy; hyperbilirubinemic encephalopathy
Parent terms: is a hemolytic disease of the fetus; is a bilirubin metabolic disorder; is a Metabolic Brain Diseases
